GO term: mRNA destabilization
Species: Homo sapiens
Database: Gene Ontology annotations
Description: Any process that decreases the stability of an mRNA molecule, making it more vulnerable to degradative processes. Messenger RNA is the intermediate molecule between DNA and protein. It includes UTR and coding sequences. It does not contain introns.
Identifier: GO:0061157
Parent terms: is a negative regulation of gene expression; is a regulation of mRNA stability; is a RNA destabilization; is a positive regulation of mRNA catabolic process
Child terms with annotated genes: nuclear-transcribed mRNA catabolic process, deadenylation-dependent decay (45); miRNA-mediated gene silencing by mRNA destabilization (102); 3'-UTR-mediated mRNA destabilization (23); polyadenylation-dependent mRNA catabolic process (1); siRNA-mediated gene silencing by mRNA destabilization (1); piRNA-mediated gene silencing by mRNA destabilization (4); transposable element silencing by mRNA destabilization (4); polyuridylation-dependent mRNA catabolic process (5)
Aspect: biological process
Evidence codes: IBA biological aspect of ancestor; IDA direct assay; IEA electronic annotation; IMP mutant phenotype; ISS sequence or structural similarity; NAS non-traceable author statement

Genes annotated directly (22):
- METTL14 (methyltransferase 14, N6-adenosine-methyltransferase non-catalytic subunit): involved in, ISS; IEA
- MEX3D (mex-3 RNA binding family member D): involved in, NAS PMID:14769789
- YTHDF2 (YTH N6-methyladenosine RNA binding protein F2): involved in, IDA PMID:27558897; IMP PMID:28106072; IDA PMID:30559377; IDA PMID:30930054; 4 more
- ROCK2 (Rho associated coiled-coil containing protein kinase 2): involved in, ISS (regulates gene expression; has input UniProtKB:P70313; occurs in cardiac endothelial cell)
- FXR1 (FMR1 autosomal homolog 1): involved in, IDA PMID:30067974
- METTL3 (methyltransferase 3, N6-adenosine-methyltransferase complex catalytic subunit): involved in, ISS
- ALKBH5 (alkB homolog 5, RNA demethylase): involved in, IDA PMID:34048572; IDA PMID:37257451; ISS; IBA; 1 more
- NANOS3 (nanos C2HC-type zinc finger 3): involved in, IDA PMID:24736845; IEA
- RIDA (reactive intermediate imine deaminase A): involved in, IDA PMID:30930054
- CELF1 (CUGBP Elav-like family member 1): involved in, ISS (has input HMOX1; occurs in cardiac myoblast) PMID:30508596
- RBM24 (RNA binding motif protein 24): involved in, IMP PMID:29104163
- NANOS1 (nanos C2HC-type zinc finger 1): involved in, IDA PMID:24736845; IEA
- NANOS2 (nanos C2HC-type zinc finger 2): involved in, IDA PMID:24736845; IEA
- GIGYF2 (GRB10 interacting GYF protein 2): involved in, IDA PMID:27157137
- YTHDF1 (YTH N6-methyladenosine RNA binding protein F1): involved in, IDA PMID:32492408; IBA; IEA
- ELAVL1 (ELAV like RNA binding protein 1): involved in, IEA
- FTO (FTO alpha-ketoglutarate dependent dioxygenase): involved in, IDA PMID:28002401; IDA PMID:30197295
- YTHDF3 (YTH N6-methyladenosine RNA binding protein F3): involved in, IMP PMID:28106072; IDA PMID:32492408; IBA; IEA
- FXR2 (FMR1 autosomal homolog 2): involved in, ISS
- PUM1 (pumilio RNA binding family member 1): involved in, ISS; IEA
- ROCK1 (Rho associated coiled-coil containing protein kinase 1): involved in, ISS (regulates gene expression; has input UniProtKB:P70313; occurs in cardiac endothelial cell); IEA
- METTL16 (methyltransferase 16, RNA N6-adenosine): involved in, ISS; IEA

Further genes annotated to more specific terms (169):
AGO2, AGO3, CNOT1, CNOT10, CNOT11, CNOT12, CNOT2, CNOT3, CNOT4, CNOT6, CNOT6L, CNOT7, CNOT8, CNOT9, CPEB3, DCP1A, DCP1B, DCP2, DCPS, DDX6, DHX36, DIS3, DIS3L2, DND1, EDC3,
EDC4, GTSF1, HNRNPD, KHNYN, KHSRP, LSM1, LSM2, LSM3, LSM4, LSM5, LSM6, LSM7, MIR1-1, MIR100, MIR103B1, MIR106A, MIR106B, MIR125A, MIR125B1, MIR128-1, MIR130A, MIR130B, MIR133A1, MIR135B, MIR137,
MIR140, MIR142, MIR145, MIR146A, MIR149, MIR151A, MIR181A2, MIR181B1, MIR181C, MIR181D, MIR185, MIR18A, MIR190B, MIR191, MIR192, MIR193A, MIR195, MIR199B, MIR19A, MIR19B1, MIR200B, MIR200C, MIR203A, MIR204, MIR206,
MIR20A, MIR20B, MIR210, MIR211, MIR212, MIR214, MIR223, MIR23A, MIR24-1, MIR26B, MIR27A, MIR27B, MIR29B1, MIR302A, MIR302C, MIR30B, MIR320A, MIR326, MIR329-1, MIR337, MIR340, MIR342, MIR34B, MIR365A, MIR373,
MIR423, MIR424, MIR4286, MIR483, MIR485, MIR486-1, MIR491, MIR495, MIR497, MIR501, MIR517A, MIR517C, MIR519A1, MIR519D, MIR520C, MIR543, MIR544A, MIR562, MIR608, MIR625, MIR655, MIR663A, MIR665, MIR708, MIR885,
MIR9-1, MIR93, MIR96, MIR98, MIRLET7A1, MIRLET7B, MIRLET7C, MIRLET7E, MOV10, NOCT, NT5C3B, NYNRIN, PABPN1, PABPN1L, PAN2, PAN3, PARN, PATL1, PATL2, PDE12, PIWIL1, PIWIL2, PLEKHN1, PNLDC1, PNPT1,
PUM2, RC3H1, RC3H2, SAMD4A, SAMD4B, TARDBP, TRIM71, TUT1, TUT4, TUT7, UPF1, XRN1, ZC3H12A, ZC3H12B, ZC3H12C, ZC3H12D, ZFP36, ZFP36L1, ZFP36L2
